Organism: Homo sapiens
Source: miEAA, miRTarBase mature

microRNAs (34):
- hsa-miR-5197-5p
- hsa-miR-744-3p
- hsa-miR-122-5p
- hsa-miR-130a-3p
- hsa-miR-3666
- hsa-miR-301a-3p
- hsa-miR-4430
- hsa-miR-130b-3p
- hsa-miR-3135b
- hsa-miR-4284
- hsa-miR-301b-3p
- hsa-miR-877-3p
- hsa-miR-4295
- hsa-miR-3149
- hsa-miR-6501-5p
- hsa-miR-4524a-3p
- hsa-miR-670-3p
- hsa-miR-24-3p
- hsa-miR-6881-3p
- hsa-miR-4524b-3p
- hsa-miR-454-3p
- hsa-miR-6832-5p
- hsa-miR-1238-3p
- hsa-miR-6890-3p
- hsa-miR-106a-3p
- hsa-miR-7111-3p
- hsa-miR-3652
- hsa-miR-3622b-5p
- hsa-miR-1304-3p
- hsa-miR-6780a-3p
- hsa-miR-8057
- hsa-miR-411-5p
- hsa-miR-504-3p
- hsa-miR-4423-5p

microRNA set: PLEKHS1
